# AMPEROZIDE

Organism: Homo sapiens
Source: Probes & Drugs

Targets (24):
- ADRA1A (adrenoceptor alpha 1A): biochemical pActivity 6.89
- ADRA2C (adrenoceptor alpha 2C): biochemical pActivity 6.23
- ALOX12 (arachidonate 12-lipoxygenase, 12S type): biochemical pActivity 5.2
- AMPC: biochemical pActivity 5.55
- BLM (BLM RecQ like helicase): biochemical pActivity 6.6
- CHRM1 (cholinergic receptor muscarinic 1): biochemical pActivity 4.75
- CHRM2 (cholinergic receptor muscarinic 2): biochemical pActivity 5.77
- CYP2D6 (cytochrome P450 family 2 subfamily D member 6 (gene/pseudogene)): biochemical pActivity 4.9
- CYP3A4 (cytochrome P450 family 3 subfamily A member 4): biochemical pActivity 5.1
- DRD1 (dopamine receptor D1): biochemical pActivity 6.59
- DRD2 (dopamine receptor D2): biochemical pActivity 6.57
- FAAH (fatty acid amide hydrolase): biochemical pActivity 6.1
- HRH1 (histamine receptor H1): biochemical pActivity 6.14
- HTR2A (5-hydroxytryptamine receptor 2A): antagonist; biochemical pActivity 7.8
- HTR2C (5-hydroxytryptamine receptor 2C): biochemical pActivity 5.94
- HTR6 (5-hydroxytryptamine receptor 6): biochemical pActivity 5.8
- HTR7 (5-hydroxytryptamine receptor 7): biochemical pActivity 6.26
- KMT2A (lysine methyltransferase 2A): biochemical pActivity 4.75
- MAPK1 (mitogen-activated protein kinase 1): biochemical pActivity 4.6
- MEN1 (menin 1): biochemical pActivity 4.75
- MTOR (mechanistic target of rapamycin kinase): cellular pActivity 4.63
- NFO: biochemical pActivity 5.1
- PMP22 (peripheral myelin protein 22): biochemical pActivity 4.17
- TSHR (thyroid stimulating hormone receptor): biochemical pActivity 5.4
